# autosomal recessive intellectual developmental disorder 61

Organism: Rattus norvegicus
Source: Alliance of Genome Resources disease annotations
Evidence codes: IEA electronic annotation

An autosomal recessive intellectual developmental disorder that has material basis in homozygous mutation in the RUN and SH3 domain containing 2 gene (RUSC2) on chromosome 9p13.

Associated genes (1):
- Rusc2 (RUN and SH3 domain containing 2): implicated via orthology, IEA based on RUSC2 (Hsa)

Identifier: DOID:0080239
Synonyms: Alwadei syndrome; autosomal recessive mental retardation 61; INTELLECTUAL DISABILITY, AUTOSOMAL RECESSIVE 61; MRT61
Parent terms: is a autosomal recessive intellectual developmental disorder
